Disease: X-linked lissencephaly 1
Species: Homo sapiens
Database: Alliance of Genome Resources disease annotations
Description: A lissencephaly characterized by classic lissencephaly and intellectual disability in males that has material basis in mutation in DCX on chromosome Xq23.
Identifier: DOID:0112239
Synonyms: DCX-RELATED DISORDER; lissencephalies type 1; lissencephaly 1; lissencephaly type 1; lissencephaly type 1 due to doublecortin gene mutation; LISX1
Parent terms: is a lissencephaly; is a X-linked monogenic disease
Evidence codes: IAGP association of genotype and phenotype

Associated genes (1):
- DCX (doublecortin): implicated, IAGP
